TG(20:4(8Z,11Z,14Z,17Z)/14:1(9Z)/22:6(4Z,7Z,10Z,13Z,16Z,19Z))
Homo sapiens, Harmonizome dataset HMDB Metabolites of Enzymes

Link: http://www.hmdb.ca/metabolites/HMDB55574
Set type: metabolite
Association: protein-metabolite associations by manual literature curation
Measurement: association by literature curation

Genes (34):
LIPA CPT1B PLB1 APOE MOGAT1 P4HB LPL LIPF LIPC CEL APOC3 MOGAT2 MTTP MGLL APOB CPT2 LIPG DGAT1 CPT1A PNPLA3 CETP APOA1 CES1 DGAT2 APOA4
MOGAT3 CD36 PNLIPRP2 LIPE PNLIP PNPLA4 PNLIPRP1 SLC27A1 APOA5
